# fin musculature

Organism: Danio rerio
Source: FishEnrichr library Phenotype GeneRIF Predicted zscore
Set type: genes predicted for the term from their co-expression with genes already linked to it

Genes (95):
actn3a, and1, angptl2b, arxa, atp1a1a.2, atp1a2a, bhlha9, boc, cav3, cdh2, cdon, chrnd, col11a2, col12a1b, col18a1a, col1a1a, col1a1b, col2a1a, col4a5, col4a6, cxcl12b, dag1, dld, dmd, egfl6,
epha4a, fbn3, fgfr2, flncb, fras1, frem2a, frem3, fzd2, gatm, gja2, gli1, gli2a, gli2b, greb1, hapln1a, hmcn2, hoxc9a, hoxd4a, igf2bp1, isl2a, itga8, itgav, itgb1a, jam3b, lama5,
lamb1a, lfng, lrp5, mdka, mef2ca, meis1b, meis3, mmp15b, mybpc2b, myh9a, myhz2, mylpfa, myo18aa, nes, neurog1, ngs, notch3, nr2f1a, ntn2, plod1a, pou3f2b, ppp2r3a, prtgb, ptch2, rapsn,
ryr1a, slit3, smyd1a, smyd1b, smyhc1, sox9a, sp9, sparc, stac3, tfap2c, thbs4b, tmod4, tnni2a.4, tnnt2c, tnnt3a, unc45b, vclb, vwa2, wnt5b, znf503
